cingulate gyrus, parietal part, right, inferior bank of gyrus
Homo sapiens, Harmonizome dataset Allen Brain Atlas Adult Human Brain Tissue Gene Expression Profiles

Set type: tissue
Association: gene-tissue associations by differential expression of gene across tissues
Measurement: gene expression by microarray

High expression (494):
TERF2, LASP1, ZBTB7C, SFXN5, CHIT1, SPATA31C1, GLUL, LINC00470, SAP130, SPRY4, OVOL3, TMOD2, KRTAP1-4, RGR, BRI3BP, CDK1, GMEB2, TNPO2, USF2, OR5T2, EVL, PCDHB12, STX1B, SLC13A5, HSF1,
TSPYL3, CHRNA9, ATG16L2, SPTBN1, PRDM15, LSP1, LINC01347, PRCC, CORO6, YLPM1, HDAC5, CSPG5, CHST7, TNFAIP1, PMS2P3, MSX1, ARRB1, CSNK1G2, MAZ, CYTH3, TPPP, SATB1, VTI1A, SUGP2, LOC100288798,
PLEKHA6, EVC, DCHS1, ARHGAP26, CRIPT, PCDHB9, PCDHB7, DUSP7, CDPF1, NLGN2, TRAF7, ZNF843, PGPEP1L, PSCA, BRD3, SLC1A2, DYRK1B, BEND4, MARK2, PPP1R9B, RGPD4, SEPTIN11, DUX4L15, CACNA1D, CDC42BPB,
L1CAM, ALDH1L1, TPTE2P3, GNB1, DNAJC5, LOC100131826, ARHGAP35, CCSAP, ACBD7, SLC1A3, NHSL3, MARK1, RXRA, SEPTIN3, MRPL42P5, FBXO41, ITIH4, SLC39A12, YY1P2, KNDC1, NTRK2, DIRAS1, FGD6, SMC6, TAF8,
PRODH, MERTK, ADORA2B, ZBTB21, RPH3A, DUXAP10, ACIN1, DENND1A, DIXDC1, CARM1, ETV6, ACSS1, MGC16025, OR2M1P, OMP, RHOJ, GPR27, C1QL4, RAPGEF3, SYT7, PMS2P5, ZC3H7B, MOCS3, SPMIP3, DNAI2,
OR2AK2, RPTOR, GOLGA6L1, DNAAF11, TNFRSF18, NEU4, RTN4RL2, MFGE8, SLC12A7, GOPC, DAXX, LRRC4B, BRSK2, SPC24, MED9, JPH3, NGRN, ADD1, PHLDB2, PAPLN, GLYR1, ARHGAP44, HECW1, CNTNAP1, ZNF511,
EXOC7, ATG16L1, PDGFRB, PGLYRP2, FRMD4A, NWD1, PCDHB5, ZNF71, PPP1R13B, ADTRP, EIF4G3, GVINP1, SLC8A3, CEP250, ASRGL1, CHRND, IL7R, KCNA6, ATP8B1, HMGA1, TLCD1, MAN1A2, CNTN5, SLC6A1, ALDH4A1,
KHSRP, CHD3, GRIPAP1, BAALC, LOC652276, UBL4A, LOC728613, MTCL3, JCAD, PPM1L, HHIPL1, TNS3, MYBBP1A, SIK2, DOK3, PRR14L, LOC440792, CABLES1, PLEC, PTPN14, CLMB, TMEM8B, ERC2-IT1, GRAMD4, PPARD,
CSN1S1, SYN1, MAST4, WFDC5, CLIC3, CYP4F35P, CDHR5, FFAR3, SPIRE1, ADRB1, LOC728637, MIR1915HG, ZBTB43, CHMP1A, HUNK, SYNGAP1, EXTL3, VPS37C, NOVA2, COL5A3, RBBP8NL, DIO2, SCN8A, NUCB1, MARK4,
CTSE, IMPA2, TNK2, LRRK2, LOC441601, PBX2, RASA3, C7orf57, BSN, OR2M5, NR2E1, ARSB, LOC100132304, KCNB2, HSD17B6, GAS2L3, LMTK3, HIC2, DNAJC11, DAG1, FOXK2, NNT, LINC00689, MSL1, PCDHB11,
REXO4, APP, FLJ22184, ZNRF3, TTC28, COBL, AHDC1, LINC01551, SAMD1, TMEM184B, H2BC4, GATA4, HNRNPH2, MAGEA2, SLC25A51P1, PALM, IPO7, MUC20, BCL2L2, TBR1, MCF2L2, GK3, SORCS2, H4C11, ATXN1,
ALOX12P2, NFAT5, GRM2, DUSP8, BRD4, RASA4CP, TMEM150C, HRH2, FTCD, ARNT2, POM121B, MICALL2, PRDM16-DT, TADA3, H2AC1, POLR3A, HDIP1, ZNF469, C16orf54, BRSK1, MNT, TBC1D5, NDRG2, SUPT3H, MICAL1,
RAPH1, MGAT3, SFTA1P, CACNB1, FLJ45079, EMID1, GATD1, SLC6A17, GOLGA2P7, LOC441455, KIAA1671, UBAP2L, APC2, DKFZp434L192, TTC22, KDM2A, MTCP1, LDB1, AHCYL2, WNK2, RIMS4, CHST10, PIP5K1C, AHSG, PHF21B,
SH2D1B, TAPBP, UBALD2, NCAM1-AS1, DLGAP1, VWA3A, PLIN5, ADAMTS10, CDK5R1, EGR1, FERRY3, PLAGL1, HES6, AREG, NF1, ANKRD18DP, IL18R1, ZBTB45, PTN, ADD2, SERPINI1, METTL2A, BAHD1, NR2F1, MAGEA8,
UBE2Q2P1, FUT6, IKZF4, TRIB2, LINC00923, PIK3R1, PIP4K2B, TCERG1L, CACNA1I, CLDN10, CYB5R5, TINAGL1, PFN3, CXCL14, SHANK2, ANKRD13C, RPL23AP64, MECP2, SACK1H, RNF11, ETV4, AKAP10, ADGRL1, RBM48, BASP1,
RANBP3L, XPO7, ABCC9, RAPGEFL1, HIVEP1, KDM7A-DT, ZBTB7A, NIPAL2, PTCHD4, SPDYE2B, LOC729887, CST3, GRHL1, PIK3R2, SHFL, LTO1, NELFB, ZNF711, IFNAR1, XYLT1, PIP5K1A, TCOF1, CASP14, ZMIZ2, ZNF785,
TMEM86B, RASGRF1, CTNND1, COL11A1, STXBP1, NCAN, PP12613, FGFR1OP2, FSTL4, PDE4D, CHERP, FKBP8, CLIP3, DCDC2, PRKCA, SPDYA, EEIG1, CDRT15P3, LOC440084, CORO2B, OR2T4, AKR1E2, LOC727803, ARL17B, SLC25A18,
BRAF, MAP2K7, DENND3, NKD2, PLXNA4, EMX2, IPO5, PROSER3, ZNF780B, FGF10, PKNOX2, R3HDM2, WIZ, CSRNP3, FOXD4L3, SSBP3, RPUSD1, KIF26A, AKAP7, PSG3, ADRA1A, LCOR, MIR9-3HG, RBM15B, DDI2,
CDC37, CNOT12, MMD2, PCDHB14, SLC30A4, KCNB1, HRK, MYORG, LOC644083, ADGRB1, RFPL3S, YBX2, GAS2L2, RNF19A, NAA50, CMTM8, TAS2R1, GCNT4, GRIP2, STK40, KIAA0513, SAFB, ZNF835, CYP3A7, ZFP82,
PCDH1, ANKRD33B, FAM171A2, EXOSC6, EOLA2-DT, DLG5, CTNND2, REP15, TGFB2, FGFRL1, SLC12A5, ARFGEF2, RAB11FIP3, UPF2, CCDC9, ASH1L, VPS39, GNAQ, CBX6

Low expression (903):
KTI12, ALG14, AOAH, SYK, COPG2, MS4A4A, HK2, DCT, LAIR1, LILRB4, RGS18, ATRIP, SIGLEC8, OLFML3, DARS2, ALOX5, CYP2A13, ANGPTL6, TIPE2, B3GNT5, TFG, TAGAP, RTRAF, KLHL6, CCT6A,
PPP1R27, OSCAR, FCGR3A, TMCO6, MCM2, WNK3, RGPD8, HESX1, IL20RB, COXFA4L3, LY86, TRAPPC13, ZMYM1, PTAFR, BTF3, HLA-DRB5, TLR7, CEP97, HLA-DRA, HEATR6, RBIS, CCDC17, SH3TC1, TLR2, TMEM129,
FCGR1BP, SUSD3, PARPBP, ZNF623, ITGB2, MLYCD, PSMD9, SNRPF, PLA2G1B, OSM, CD74, HLA-DMA, TMC8, CCR5, C19orf38, ZNF630, UFD1, PSMA2, FBXL22, SSR4P1, APAF1, HLA-DMB, ADORA3, NAPSB, OR5K3,
SCYL3, PRMT9, LAPTM5, PNPLA2, BLZF1, DERA, RNASE6, PYCARD, HLA-DPA1, ATP5F1EP2, STAB1, NPM1P39, C5orf15, C1QB, AKR1A1, LMF2, CYBB, ALG8, ARHGEF39, SEC22B, LAT2, DOLK, LSM8, LINC02381, PPP1R2,
SBDSP1, PLEK, ARHGAP27P1, AIF1, CD14, FLJ37035, C3, MRGPRE, NSA2, SSBP1, GTF3C3, SOWAHD, CD33, SEC23IP, MED14, IST1, YIPF5, CD69, ST13P4, ACP5, RPS27L, ABCE1, MTERF1, LYPLA2, LOC100130256,
ORC3, RPGRIP1, COMMD6, LOC389705, SEPHS1P4, LOC344382, TREM2, GALK1, HLA-DRB3, FGL2, GHRL, SF3A3, SLC7A7, JAGN1, C18orf32, CYTL1, SMNDC1, CLEC9A, HORMAD1, SLC10A2, PTPN6, CRADD, SPART-AS1, CD68, TBCA,
PRKAG1, HLA-DRB1, TLR6, NFU1, GPN3, NLRC4, LIPT2, IL31, ZDHHC15, RIOK2, SNRPG, CDIPTOSP, KLHL7, MANEA, ITGB7, SF3B6, KIF2C, SKIC8, TMEM128, KYNU, EXOSC1, LRRC47, LETM2, RHBDF2, TAF6L,
C2orf42, ARID4B, PSMC3IP, BUB3, GLYCTK, IER3IP1, PEX11G, RBM8A, ACY3, BTF3P11, CLEC4A, ZWILCH, FOLR2, LCP1, BEND3, PSMB1, FRA10AC1, HPS3, LOC100128288, LOC647030, ZNF430, AKR1B1, PMAIP1, ZSCAN25, RPL23AP82,
TSG101, LRRC37A17P, MRPL11, AFDN-DT, ITGAM, GRHL3, RWDD4, HPGDS, RABGGTA, B4GALT7, ZNF407-AS1, BORA, TMEM18, TYROBP, TRAPPC4, CIBAR2, MAP4K1, RGS10, RBM3, TMED3, EIF3M, OR6C2, RPS26, TBCCD1, ZNF347,
PRMT1, UTP11, CPSF3, SERPINA1, TATDN1, ALOX5AP, HDAC2, FAIM, CYP39A1, HIBADH, TMEM214, SLC4A2, ADPGK, PPP1R18, PSMD10, VKORC1, ARF4, LTC4S, UBXN8, TTC27, MRPS11, WDR3, PDCD5, POLR2B, ARRDC3,
DENND1B, CASP1, GGPS1, ZNF582, APBB1IP, TAF7, COMMD3, TRAPPC2L, FBXO15, SMDT1, SNAPC1, SEC22C, CCDC86, TMEM64, C1QA, CMTM7, LPXN, DICER1, RER1, TTC32, ZNF517, PI4K2A, EEF1B2, SPRR2C, HLA-DPB1,
RFESD, TDRD12, SAMD10, ZNF484, DNAAF3, SRGAP2C, OR8B12, DIABLO, DRAM2, DMRT1, SLFN12, MRPS31, VAMP4, LOC100268168, GK5, AIDA, SDF2, MTREX, ACSM3, TMEM41A, PITHD1, MANBA, PRPSAP2, POC5, SERHL,
NCAPD3, KCNK9, TBCB, TRIM24, NHLH1, TIMELESS, SARNP, INTS4, TDH, LSM7, CLEC17A, HSPA6, HOGA1, RAD17, FLJ44635, SNX2, LOC390282, ERG28, CCL2, ATL3, ACP4, XBP1, LINC01554, OSTC, JKAMP,
HLA-DRB4, SLC6A19, RIMOC1, FBP1, SPG21, PCMTD2, SERINC1, PLA2G4E, GTF2A2, TPST1, ZNG1A, SNHG17, STN1, ATAD2B, SAP18, RAD51B, MRPL13, TMEM230, CLIP4, PTGS1, PMPCB, SEL1L, CCNB3, CCNE2, H3C3,
HLA-DOA, STX11, RNF139, RPA3, NUDT18, RTCB, HLA-DQA1, OR52B6, LILRB2, RRN3, S100P, OR13A1, RPL17P50, EIF3LP3, MYADM, GALNT8, MTHFD1L, PEAR1, RPA1, TRIP13, VPS26A, FSAF1, OR2W3, GET1, CCT6A2P,
MYO1A, RBPJP6, MAP3K2, CD40, THAP11, GDPD3, ITGBL1, KIR3DL1, SETMAR, VPS37A, CDC37L1, PAPPA2, STEAP3, PLEKHG4, UBE2E2, TMEM182, PHF1, MRPL40, GPR34, ZBTB39, MRPL48, SLC36A4, MESP2, IL18, ATG9B,
ATRAID, PIGM, MALSU1, NSUN3, KCNQ1, MRPL32, MCMBP, SNRPD2P1, ARAF, SPART, PARVG, TMEM60, ARFIP1, LGALS9, PLP2, ACYP1, SLC7A1, CARD14, SF3A2, KCNE1, ADAM28, TP53INP1, YWHAQ, DHRS4L2, ATOSA,
PSMG4, PRIMPOL, SAPCD1, NUP210, CHUK, POT1, ARV1, HSD17B7P2, AP3S2, KIAA1586, TCEA2, XKRX, TMEM168, VDAC2, PCNA, NDUFB6, PQBP1, FIRRE, FKTN, EMC4, LILRB3, SLC25A24, NSG1, IFRD1, TMED7,
EIF4E, RNF7, SEPSECS, MIPEP, C1orf226, EPRS1, HYAL2, FABP4, GPR183, CCT5, ZCCHC4, SMIM14, DAP3, PNO1, WTAP, MRPL20, STGC3, TPRA1, MANEAL, OXA1L, MS4A7, ISCA2, OR8B3, SNX11, ZNF566,
ZAP70, ABT1, LINC02901, NCSTN, YTHDC1, MMAA, GAFA1, LRRC52, VDAC3, SLC25A32, PSMD6, SNHG15, CYP2D7, EIF3I, BCS1L, BET1, EXOSC7, TMEM11, SRPRB, MANF, SIRAL2, RPL24, ARIH2, RIPK4, NDUFV2,
APOBEC3G, ADIG, MARS2, HCG22, MPP3, ADISSP, SRP9, ARF6, GEMIN8, ZNF207, RNASEH2A, SLC11A1, FAM24B, SNRPEP4, PTS, ABHD10, DNAJC25, ZDHHC6, TM2D2, EIF3IP1, POLB, OTOP2, ZNF480, EIF1AD, CMC1,
MRPL51, CKS1B, AHCY, FANCD2, PEF1, CHMP5, RPL23, NALCN, PRDM13, HCST, MAP3K1, SLC25A38, PKP1, IFI30, PRAM1, TEKT4, AZI2, GLI4, KRTAP10-1, CBFB, SPATA9, KCNK17, MGC70870, CMPK1, GBE1,
RAPGEF6, WBP4, ARHGAP22, WDR83OS, JPT2, MSH6, MORF4, TRAPPC2B, ZWINT, ZFPL1, TSLIG1, TMEM50B, ANKRA2, SLC39A6, TLR1, RBMXL1, SMAD9, PSG7, HAP1, TFF2, SSR4, TGFA, DGUOK, RUBCNL, EMC7,
ME2, DHX36, CCNQP1, ALYREF, ZNF451, CH25H, ZBED10P, TRMT112P6, CYP24A1, SNRPB2, RNASE2CP, CX3CR1, MTHFD2, SELENOS, POU2F3, NOMO1, GPX7, SERPINA3, MS4A6A, ARIH2OS, WASHC5, STX18, PRIM2, STXBP3, CACYBP,
EEF1AKMT3, PRKRA, LILRP2, CYTIP, CETN3, SLX9P1, SMIM15, DEPP1, TMEM59, HCLS1, ZNF439, LST1, ALG5, SNAPC2, UFSP2, LOC100133920, CHI3L2, NYNRIN, NADSYN1, TPT1P4, TCAM1P, CCL3L1, RABGGTB, CCNB1, COG7,
CCT8, NUB1, YME1L1, RNF5, PDIA4, UBE2D3, C18ORF21, MRPL43, TRAF3IP3, PCLAF, UBA7, CEP170, ANAPC10, PIGT, IRAK4, YRDC, TRMT112, NAE1, SNX6, C2, TIMMDC1, RRM1, CLN3, DND1P1, LOC124685,
MFSD11, AMZ2P1, CREBL2, TBL3, VLDLR, OOEP, GORASP1, PLBD1, IL1B, GTPBP10, SPMIP4, ATP8B4, IRF5, GNRH1, SLC33A1, KCNH2, POLR2K, MFSD6L, EIF2S2, RAB28, SEC13, PTPRC, ERMARD, RTN4IP1, POMGNT2,
PSMB4, DEFB121, SLC35B2, TTC31, FGF20, GLA, RPL5, CCR1, SON, FCGR1A, RASAL3, IFNGR1, CPS1, TMEM101, ZNF649, ATP6V0E2, FRG1, PIGY, C11orf52, TMEM185B, EGFLAM, NOA1, TSPAN8, DOCK8, DHRS9,
TALDO1, VSIG4, SNHG11, INTS13, MIR17HG, HMGB1P16, PSTPIP1, RNF187, SNRNP40, SEC24A, SEM1, SIRT6, GCLM, CTR9, ZNF137P, EIF1AY, SMYD5, RPL36AL, POLL, PDPN, ZNF443, SFRP4, OR4C12, TMEM209, CSE1L,
HAUS8, ZBED11, RAB9BP1, EXOC2, TRMT1L, CCDC142, SRSF10, CIAO2A, LPCAT2, ANKRD36BP1, PLEKHA3, SGCB, NEMP1, PLA1A, CUTA, TNF, GLT8D1, ZNF263, GEMIN6, C14orf119, ZNF222, BSCL2, SNRPCP2, GABARAPL2, SIDT2,
LOC100131785, LOC648771, CNPPD1, NGFR, SELENOT, AGBL3, SLA, MTSS1, POLR1H, DDB1, HPS4, HLA-DQA2, WDR53, MCEE, DSEL, HEATR5B, C2orf15, CDC123, EVPLL, CLTC, SNHG32, JCHAIN, MSH5, ASCC1, SRSF3,
MGAT2, MTHFD2L, YIPF6, TMEM31, ATP5IF1, CUL4A, DNM3, TMEM272, FXR2, C2orf76, NUCB2, FOXD2, NRIP2, PSMA1, CFAP97, ST7-AS1, MAP7, CHCHD2P6, OR2AG2, MORF4L1, MPEG1, IBTK, COPS6, NACA, CMTR2,
ZNF34, HMGN4, HECTD1, CWF19L2, CLCA4, TPRKB, GATD3, LOC100129104, UBE2S, LOC148709, POLR1F, SNTG2, OR2C1, RPN1, SHMT1, CARD16, SNRPD3, PSMA5, NOL3, OSER1, TMCO1, MTHFS, IZUMO2, ELP2, SPPL2C,
NAALADL1, TMPRSS11E, NFKBID, RTTN, KIZ, ZNF688, TBC1D20, LOC100287049, DHRS4-AS1, SCTR, SETD9, HMGN2P15, PIGH, ZDHHC1, MON2, CA5B, ARPC1A, DDOST, CCNQ, FANCM, ACTR8, MFF, QARS, C20orf203, ZNF705D,
TBK1, HOXC4, RTCA, CHMP4C, MSMO1, ZNF85, MYL12B, SLC25A47, NUP160, SLC28A1, RPP21, RND2, SENP7, BUD31, SUMF1, SMC3, IMP3, GINS3, IL37, C16orf86, SCNM1, COL8A2, CTAGE6, TMEM163, AIMP2,
PIWIL4, MCMDC2, DHRS4, CTDP1, ANAPC16, MAF, ESM1, ACER1, LINC01114, FLVCR1-DT, SLC9A5, STRADB, NDUFA12, MRPS28, KHDC3L, NHEJ1, DMXL1, OARD1, LYRM1, HAUS4, PHIP, KRTAP10-5, SYNGR2, ITGAX, KCNE2,
LTBR, NANS, PSMD14
